GO term: negative regulation of SCF-dependent proteasomal ubiquitin-dependent catabolic process
Species: Macaca mulatta
Database: Gene Ontology annotations
Description: Any process that stops or decreases the rate, frequency or extent of SCF-dependent proteasomal ubiquitin-dependent protein catabolic process, the chemical reactions and pathways resulting in the breakdown of a protein or peptide by hydrolysis of its peptide bonds, initiated by the covalent attachment of ubiquitin, with ubiquitin-protein ligation catalyzed by an SCF (Skp1/Cul1/F-box protein) complex, and mediated by the proteasome.
Identifier: GO:0062026
Parent terms: is a negative regulation of proteasomal ubiquitin-dependent protein catabolic process; is a regulation of SCF-dependent proteasomal ubiquitin-dependent protein catabolic process
Regulates: negatively regulates SCF-dependent proteasomal ubiquitin-dependent protein catabolic process
Aspect: biological process
Evidence codes: IBA biological aspect of ancestor; IEA electronic annotation

Genes annotated directly (4):
- FBXO32 (F-box protein 32): involved in, IEA
- TTC36 (tetratricopeptide repeat domain 36): involved in, IEA
- KAT2A (lysine acetyltransferase 2A): involved in, IEA
- STYX (serine/threonine/tyrosine interacting protein): involved in, IBA; IEA
